Organism: Homo sapiens
Source: ChEA3 tissue library, prostate
Content: genes co-expressed with the factor in samples of this tissue

Co-expressed genes (300):
NDUFA11 CHCHD1 PHB1 MTERF3 NME1 ATP5MC1 BRMS1 PRELID1 STRA13 TRMT112 PTDSS1 EXOSC4 INTS13 CCT4 CYC1 EIF3G NHP2 BABAM1 CDC37 VDAC2 CD320 ATP5PF COMMD5 ROMO1 MRPL11
PRPF31 NDUFS8 RPS5 LSM1 CDKN3 MRPL43 DOHH CENPB MRPL10 DDX39A POLR1C SLC25A39 PPAN MRPS34 DRAP1 RAN CSTF2 DCTPP1 FAU NDUFB7 SNRPC ZWINT C19orf53 DNAJC9 NDUFA13
MRPL21 PUF60 MRPL27 TMEM203 TIMM44 BORCS8-MEF2B COX8A POLR2G FARSA RRS1 POLR2F SLC25A5 MRPL39 MRPL58 CDK5 ECSIT SLC52A2 CKLF UBE2L3 COMTD1 TIMM9 HGH1 POP7 H2AX DNAAF3
RRP9 RPS17 PSMB5 NUP85 BOLA2B TOP1MT PPA1 ATP5PO PSMA7 ICAM3 NEDD8 SIVA1 CIAO2B KATNB1 EIF4A3 PES1 EIF3H AAR2 DDX41 MRPS7 PSMF1 SART1 RPP40 CTNNBL1 DDX49
BUB1 PFDN1 SLX9 CFAP20 IPO4 AIP PSMA2 YIF1A SLC25A19 LSM2 ADISSP DAD1 CHCHD4 MYG1 MKS1 ALG3 RAB8A RPL36AL ADO PHF5A TRIAP1 PSMD13 SLC61A1 TSFM PPIF
NDUFB10 DTD1 TROAP TMEM161A PSMD2 CLPP NAA38 PPIL1 MRPS16 PPP1R14B BUB3 MYDGF AHSA1 ALKBH2 UBL4A DTYMK NPM3 NAA10 CCDC124 DDA1 MRPL38 NRSN2 RPS11 RAB5IF PSMG3
UXT UQCR11 PSMB6 EFTUD2 MICOS13 PRMT1 RUVBL2 COA4 NXT1 RPUSD1 H2BC12 RPL8 FTSJ3 EMC4 ZNF668 ARMC7 PSMG2 AHCY ERH CLP1 NDUFAB1 NDUFB11 SLC35B1 NT5DC2 MIS18A
C18ORF21 PSMD3 TIMM17B FBXW9 ADRM1 CISD1 COX16 MRPS12 RPP21 NOB1 ALYREF ASF1B TOMM34 KPNA2 RRP36 ZNF581 MTA2 GPS1 HSPBP1 CSTF2T ZBTB9 CA5BP1 MCRS1 JPT1 TRMT5
ISOC2 NCAPH BCS1L EIF4EBP1 SAC3D1 KXD1 TOMM6 PRMT5 IDH3B SNRPB NAE1 SMG8 MCTS1 GTF2F1 DNPH1 THAP11 PDAP1 BUD23 DCPS MRPL12 ARMC6 GET3 TACO1 KNSTRN MTFP1
RAE1 B4GAT1 FAM32A COX6A1 SND1 UBL5 SNU13 KDELR2 WDR83OS PSMC4 GOT2 CCDC167 GPN3 FBXL6 SNRPA MIF CHMP2A EIF2S1 IFRD2 EIF5 RAB1B LSM4 LRRC59 NDUFAF8 MRPL17
GADD45GIP1 ANAPC11 UTP18 SNAPC2 SKP2 DUS3L WDR46 RNASEH2A TMX2 TXNL4A NDUFS3 SCAMP3 MRPL16 RPS21 EMC7 VKORC1 ACTR5 RPS10 CCDC86 ARL2 SRSF9 PWP1 GSS NDUFB9 POLR2I
EEF1E1 SLIRP PRDX4 HAUS7 YARS2 RFXANK BYSL TIMM10 YDJC HSD17B10 DNAJC11 SUMO2 NDUFC2 PCBD1 PNP SEC13 NR2F6 DCUN1D5 MRPS24 KARS1 NOP16 MRPL4 NDUFA8 PSMG1 POLR2H

Transcription factor: NME2 (NME/NM23 nucleoside diphosphate kinase 2)
